negative regulation of protein dephosphorylation
Homo sapiens, Harmonizome dataset GO Biological Process Annotations 2023

Any process the stops, prevents, or reduces the frequency, rate or extent of removal of phosphate groups from a protein. (Gene Ontology, GO_0035308)

Link: http://amigo.geneontology.org/amigo/term/GO_0035308
Set type: biological process
Association: gene-biological process associations from curated gene annotations
Measurement: association by literature curation

Genes (20):
- MASTL (microtubule associated serine/threonine kinase like)
- PPP1R1B (protein phosphatase 1 regulatory inhibitor subunit 1B)
- PPP1R11 (protein phosphatase 1 regulatory inhibitor subunit 11)
- BOD1 (biorientation of chromosomes in cell division 1)
- MFHAS1 (multifunctional ROCO family signaling regulator 1)
- STYXL1 (serine/threonine/tyrosine interacting like 1)
- PPP4R4 (protein phosphatase 4 regulatory subunit 4)
- YWHAE (tyrosine 3-monooxygenase/tryptophan 5-monooxygenase activation protein epsilon)
- TIPRL (TOR signaling pathway regulator)
- PPP1R8 (protein phosphatase 1 regulatory subunit 8)
- FKBP1B (FKBP prolyl isomerase 1B)
- ENSA (endosulfine alpha)
- FKBP1A (FKBP prolyl isomerase 1A)
- YWHAB (tyrosine 3-monooxygenase/tryptophan 5-monooxygenase activation protein beta)
- PPP1R16B (protein phosphatase 1 regulatory subunit 16B)
- ARPP19 (cAMP regulated phosphoprotein 19)
- PTPA (protein phosphatase 2 phosphatase activator)
- GSK3B (glycogen synthase kinase 3 beta)
- PPP1R15A (protein phosphatase 1 regulatory subunit 15A)
- CRY2 (cryptochrome circadian regulator 2)
